purine ribonucleoside monophosphate biosynthetic process
Candida albicans SC5314, Gene Ontology annotations

The chemical reactions and pathways resulting in the formation of purine ribonucleoside monophosphate, a compound consisting of a purine base linked to a ribose sugar esterified with phosphate on the sugar.

Identifier: GO:0009168
Synonyms: purine ribonucleoside monophosphate anabolism; purine ribonucleoside monophosphate biosynthesis; purine ribonucleoside monophosphate formation; purine ribonucleoside monophosphate synthesis
Parent terms: is a purine nucleoside monophosphate biosynthetic process; is a ribonucleoside monophosphate biosynthetic process; is a purine ribonucleoside monophosphate metabolic process
Child terms with annotated genes: AMP biosynthetic process (3); GMP biosynthetic process (3); IMP biosynthetic process (8); XMP biosynthetic process (1)
Aspect: biological process
Evidence codes: IEA electronic annotation

Genes annotated directly (2):
- CAALFM_C203360WA (AMP deaminase): acts upstream of or within, IEA
- AAH1 (adenine deaminase): acts upstream of or within, IEA

Further genes annotated to more specific terms (12):
ADE6, IMH3, ADE5,7, ADE2, HPT1, ADE12, ADE13, ADE8, APT1, ADE17, GUA1, ADE1
